# acquired polycythemia

Organism: Homo sapiens
Source: Harmonizome dataset DISEASES Text-mining Gene-Disease Association Evidence Scores
Set type: disease
Association: gene-disease associations from automated text-mining of biomedical literature
Measurement: association by text-mining

Genes (34):
EPO, EPOR, JAK2, NFE2, FTL, FTH1, SIRPA, SEM1, HBB, LDHC, GYPC, PIGA, ACVRL1, IL3, AQP1, TFRC, RPE65, TF, MLN, VHL, LDHA, LYZ, ACE, RUNX1, SRGN,
CDK6, F8, ITGB3, ALPG, ALPP, ALPL, ABL1, F3, GUSB
